cell polarity variant
Caenorhabditis elegans, WormBase phenotype annotations

Contents or structures of a cell are no longer restricted/localized to their typical positions within the cell.

Identifier: WBPhenotype:0000104
Parent terms: is a cell development variant
Child terms with annotated genes: cell polarity reversed (7)

Genes whose perturbation gives this phenotype (45):
- hda-1 (Histone deacetylase 1): (RNAi) WBPaper00025192
- mbk-2 (Dual specificity tyrosine-phosphorylation-regulated kinase mbk-2): (RNAi) WBPaper00006085
- R06B9.7: (allele) WBPaper00031356
- cct-1 (T-complex protein 1 subunit alpha): (allele) WBPaper00027345
- let-502 (Rho-associated protein kinase let-502): (RNAi) WBPaper00027345
- mig-2 (Ras-related C3 botulinum toxin substrate 1;Signal recognition particle protein): (allele) WBPaper00033059
- mig-14 (Protein wntless homolog): (allele) WBPaper00031356
- dpy-19 (C-mannosyltransferase dpy-19): (allele) WBPaper00004437
- lim-9 (LIM domain protein;LIM zinc-binding domain-containing protein;Protein espinas): (allele) WBPaper00027345
- ina-1 (Integrin alpha ina-1): (allele) WBPaper00035117
- arl-8 (ADP-ribosylation factor-like protein 8B): (RNAi) WBPaper00036664
- lin-44 (Abnormal cell lineage protein 44): (allele) WBPaper00003570
- daam-1 (FH2 domain-containing protein): (RNAi) WBPaper00027345
- mlc-4 (Myosin regulatory light chain): (allele) WBPaper00027345
- unc-73 (CRAL-TRIO domain-containing protein;DH domain-containing protein;Rho guanine nucleotide exchange factor 26;Triple functional domain protein): (allele) WBPaper00004437
- zen-4 (Kinesin-like protein): (allele) WBPaper00024189
- cam-1 (Tyrosine-protein kinase receptor cam-1): (RNAi) WBPaper00040343
- dpy-23 (AP-2 complex subunit mu): (allele) WBPaper00031356
- dlg-1 (Disks large homolog 1): (RNAi) WBPaper00032467
- lin-17 (Frizzled-4): (allele) WBPaper00003570; (allele) WBPaper00027345
- mig-5 (Segment polarity protein dishevelled homolog mig-5): (allele) WBPaper00027345; (RNAi) WBPaper00027345
- rho-1 (Ras-like GTP-binding protein rhoA): (RNAi) WBPaper00027345
- pam-1 (Puromycin-sensitive aminopeptidase): (allele) WBPaper00028560
- apr-1 (Adenomatous polyposis coli protein;Adenomatous polyposis coli protein-related protein 1): (RNAi) WBPaper00027345
- dsh-1 (DiSHevelled related): (RNAi) WBPaper00027345
- vps-35 (Vacuolar protein sorting-associated protein 35): (allele) WBPaper00031356; (RNAi) WBPaper00027192
- spd-2 (Spindle-defective protein 2): (allele) WBPaper00004200
- pop-1 (Protein pop-1): (allele) WBPaper00027345; (RNAi) WBPaper00046295
- dsh-2 (DiSHevelled related): (RNAi) WBPaper00027345
- ced-10 (Ras-related protein ced-10): (allele) WBPaper00031901
- unc-6 (Netrin unc-6): (allele) WBPaper00035117; (allele) WBPaper00035146
- par-3 (PDZ domain-containing protein;Partitioning defective protein 3): (allele) WBPaper00052939
- dnj-11 (DnaJ homolog subfamily C member 2): (allele) WBPaper00031670
- oma-1 (CCCH-type zinc finger protein oma-1): (allele) WBPaper00005930
- fmi-1 (Cadherin EGF LAG seven-pass G-type receptor fmi-1): (allele) WB:WBVar00249354
- sys-1 (Beta-catenin homolog sys-1): (RNAi) WBPaper00027345
- plr-1 (putative E3 ubiquitin-protein ligase plr-1): (allele) WBPaper00044679; (RNAi) WBPaper00044679
- lit-1 (Serine/threonine kinase NLK): (allele) WBPaper00003570; (allele) WBPaper00027345; (RNAi) WBPaper00006440; 1 more
- vang-1 (Vang-like protein): (allele) WBPaper00027345
- let-413 (PDZ domain-containing protein;Protein Scribble homolog let-413): (RNAi) WBPaper00004214; (RNAi) WBPaper00004765; (RNAi) WBPaper00032467
- unc-40 (Netrin receptor unc-40): (allele) WBPaper00004437
- Y51H4A.939 (ncRNA): (RNAi) WBPaper00027345
- wrm-1 (Armadillo repeat-containing protein wrm-1): (RNAi) WBPaper00006440; (RNAi) WBPaper00038377; (RNAi) WBPaper00027345
- sad-1 (Serine/threonine kinase SAD-1): (allele) WBPaper00032207
- prkl-1 (LIM zinc-binding domain-containing protein): (RNAi) WBPaper00027345; (RNAi) WBPaper00040178

Further genes annotated to more specific terms (1):
egl-20
